Organism: Canis lupus familiaris
Source: Gene Ontology annotations
Aspect: biological process
Evidence codes: IBA biological aspect of ancestor; IEA electronic annotation

Genes annotated directly (5):
- POLQ (DNA polymerase theta): involved in, IBA
- HELQ (helicase, POLQ like): involved in, IBA
- FANCM (FA complementation group M): involved in, IBA; IEA
- XRCC3 (X-ray repair cross complementing 3): involved in, IBA; IEA
- RAD54L (RAD54 like): involved in, IBA; IEA

Further genes annotated to more specific terms (5):
- DMC1 (DNA meiotic recombinase 1)
- RAD51 (RAD51 recombinase)
- RAD51C (RAD51 paralog C)
- RAD52 (RAD52 homolog, DNA repair protein)
- ZSWIM7 (zinc finger SWIM-type containing 7)

GO term: double-strand break repair via synthesis-dependent strand annealing
SDSA is a major mechanism of double-strand break repair in mitosis which allows for the error-free repair of a double-strand break without the exchange of adjacent sequences. The broken DNA searches for and base pairs with a homologous region in an intact chromosome. DNA synthesis initiates from the 3' end of the invading DNA strand, using the intact chromosome as the template. Newly synthesized DNA is then displaced from the template and anneal with its complement on the other side of the double-strand break.
Identifier: GO:0045003
Parent terms: is a double-strand break repair via homologous recombination
Child terms with annotated genes: DNA recombinase assembly (5)
